Organism: Mus musculus
Source: Mouse Genome Informatics, Mammalian Phenotype annotations of single-gene genotypes

Genes whose perturbation gives this phenotype (7):
- Fgf2 (fibroblast growth factor 2): Fgf2<tm1Doe>/Fgf2<tm1Doe> PMID:11826116
- Meis1 (Meis homeobox 1): Meis1<em1Rihw>/Meis1<em1Rihw> PMID:38314840
- mpc267H: mpc267H/mpc267H PMID:27534441
- mpc276H: mpc276H/mpc276H PMID:27534441
- Npy2r (neuropeptide Y receptor Y2): Npy2r<tm1Pern>/Npy2r<tm1Pern> PMID:11579129
- Prnp (prion protein): Prnp<tm2Lnq>/Prnp<tm2Lnq> PMID:23959875
- Sik3 (SIK family kinase 3): Sik3<Slp>/Sik3<+> PMID:27806374; Sik3<Slp>/Sik3<Slp> PMID:27806374; Sik3<tm1.1Iiis>/Sik3<+> PMID:27806374; 1 more

Phenotype: increased sleep duration
increase in the amount of time spent asleep in a defined period of time
Identifier: MP:0014638
Parent terms: is a abnormal sleep duration
